Organism: Mus musculus
Source: TransmiR v3, ChIP-seq

Level 1: binding at a predicted promoter (10):
mmu-mir-101c, mmu-mir-7046, mmu-mir-33, mmu-mir-6927, mmu-mir-28a, mmu-mir-7005, mmu-mir-762, mmu-mir-135b, mmu-mir-124-2, mmu-mir-5098

Level 2: binding at a promoter supported by high-throughput data (4):
mmu-mir-191, mmu-mir-425, mmu-mir-6898, mmu-mir-7009

Transcription factor: Prdm14 (PR domain containing 14)
